# OTUD6B-AS1 (OTUD6B antisense RNA 1)

Organism: Homo sapiens
Source: LncTarD

Negatively regulated targets (3):
- MIR21 (microRNA 21): Thyroid cancer, sponge, cell viability(-);cell invasion(-);cell migration(-); PMID 32256450
- miR-183-5p: Thyroid cancer, sponge, cell viability(-);cell invasion(-);cell migration(-); PMID 32256450
- E-cadherin: Clear cell renal cell carcinoma, WNT/beta-catenin signaling pathway(-);epithelial to mesenchymal transition(-); PMID 30670025
